# interleukin-1 receptor antagonist activity

Organism: Bos taurus
Source: Gene Ontology annotations
Aspect: molecular function
Evidence codes: IBA biological aspect of ancestor

Blocks the binding of interleukin-1 to the interleukin-1 receptor complex.

Genes annotated directly (1):
- IL1RN (interleukin 1 receptor antagonist): enables, IBA

Identifier: GO:0005152
Synonyms: IL-1ra
Parent terms: is a cytokine receptor binding; is a interleukin-1 binding; is a receptor antagonist activity
